# neuronal signal transduction (GO:0023041)

Organism: Homo sapiens
Source: miEAA, GO Annotations indirect mature

microRNAs (38):
hsa-miR-663a, hsa-miR-6820-5p, hsa-miR-6870-5p, hsa-miR-23b-3p, hsa-miR-6835-5p, hsa-miR-23c, hsa-miR-1908-5p, hsa-miR-3909, hsa-miR-99a-5p, hsa-miR-4446-3p, hsa-miR-3158-3p, hsa-miR-1247-5p, hsa-miR-4446-5p, hsa-miR-608, hsa-miR-3679-3p, hsa-miR-6852-3p, hsa-miR-3186-5p, hsa-miR-6752-5p, hsa-miR-323a-3p, hsa-miR-4651, hsa-miR-4707-3p, hsa-miR-6832-3p, hsa-miR-1251-3p, hsa-miR-130a-5p, hsa-miR-7110-5p,
hsa-miR-6787-5p, hsa-miR-23a-3p, hsa-miR-6842-5p, hsa-miR-670-3p, hsa-miR-6803-5p, hsa-miR-627-3p, hsa-miR-4767, hsa-miR-6751-5p, hsa-miR-6798-3p, hsa-miR-5088-5p, hsa-miR-31-3p, hsa-miR-1238-3p, hsa-miR-4705
